mannan binding
Sus scrofa, Gene Ontology annotations

Binding to mannan.

Identifier: GO:2001065
Parent terms: is a polysaccharide binding
Aspect: molecular function
Evidence codes: IEA electronic annotation

Genes annotated directly (1):
- FCN2 (ficolin 2): enables, IEA
